Curated Gene Ontology annotations of one organism
Evidence codes: EXP inferred from experiment; IPI physical interaction; ISS sequence or structural similarity

periplasmic space (cellular component, GO:0042597)
- RD1_1052 (Solute-binding protein RD1_1052): located in, ISS

plasma membrane-derived chromatophore membrane (cellular component, GO:0042717)
- pufC (Photosynthetic reaction center cytochrome c subunit): located in, ISS

glycerol metabolic process (biological process, GO:0006071)
- glpK (Glycerol kinase): involved in, ISS

dimethylpropiothetin dethiomethylase activity (molecular function, GO:0047869)
- dddP (Dimethylsulfoniopropionate lyase DddP): enables, ISS

glycerol kinase activity (molecular function, GO:0004370)
- glpK: enables, ISS

propionyl-CoA carboxylase activity (molecular function, GO:0004658)
- pccB (Propionyl-CoA carboxylase beta chain): enables, EXP PMID:20725044

protein binding (molecular function, GO:0005515)
- pccB: enables, IPI with UniProtKB:Q5LUF3 PMID:20725044

Organism: Roseobacter denitrificans OCh 114
